positive regulation of calcium ion transmembrane transport (GO:1904427)
Rattus norvegicus, miEAA, GO Annotations indirect mature

microRNAs (1):
rno-miR-133a-3p
